Relations of Homo sapiens AHCY in MSigDB transcription factor motif sets, through Pathway Commons

AHCY has its expression controlled by POU2F1; SP1.